Organism: Escherichia coli K-12
Source: Gene Ontology annotations
Aspect: biological process
Evidence codes: IBA biological aspect of ancestor; IDA direct assay; IEA electronic annotation; IGI genetic interaction; IMP mutant phenotype

Genes annotated directly (4):
- kdsD (D-arabinose 5-phosphate isomerase KdsD): acts upstream of or within, IDA PMID:12805358; IGI with EcoCyc:EG10973 PMID:16765569
- kdsA (3-deoxy-D-manno-octulosonate 8-phosphate synthase): acts upstream of or within, IDA PMID:8223657 | involved in, IBA; IEA
- gutQ (D-arabinose 5-phosphate isomerase GutQ): acts upstream of or within, IGI with kdsD PMID:16199563 | involved in, IMP PMID:16199563
- kdsB (3-deoxy-manno-octulosonate cytidylyltransferase): acts upstream of or within, IDA PMID:2989246 | involved in, IBA

GO term: keto-3-deoxy-D-manno-octulosonic acid biosynthetic process
The chemical reactions and pathways resulting in the formation of keto-3-deoxy-D-manno-octulosonic acid, an acidic sugar present in lipopolysaccharides of the outer membranes of some Gram-negative bacteria.
Identifier: GO:0019294
Synonyms: KDO biosynthesis; KDO biosynthetic process; keto-3-deoxy-D-manno-octulosonic acid anabolism; keto-3-deoxy-D-manno-octulosonic acid biosynthesis; keto-3-deoxy-D-manno-octulosonic acid formation; keto-3-deoxy-D-manno-octulosonic acid synthesis
Parent terms: is a monosaccharide biosynthetic process; is a carboxylic acid biosynthetic process; part of lipopolysaccharide biosynthetic process
